Signature: InVitro_Bild06_73genes
Species: Homo sapiens
Database: GeneSigDB
Description: Supplemental Table 1d. Genes that constitute pathway signatures. human c-Src
Tissue: In Vitro
Study organism: Human
Platform: affy_U133Plus2
Source paper: PMID 16273092, TableS1d1

Genes (63):
- FERMT1 (FERM domain containing kindlin 1)
- COL1A1 (collagen type I alpha 1 chain)
- CTB-89H12.4
- SLC12A2 (solute carrier family 12 member 2)
- TIA1 (TIA1 cytotoxic granule associated RNA binding protein)
- SORL1 (sortilin related receptor 1)
- CASP1 (caspase 1)
- CSTF3 (cleavage stimulation factor subunit 3)
- RPL27A (ribosomal protein L27a)
- PROM2 (prominin 2)
- INO80C (INO80 complex subunit C)
- SERPINB2 (serpin family B member 2)
- ASH1L (ASH1 like histone lysine methyltransferase)
- GAS2L1 (growth arrest specific 2 like 1)
- DHRS1 (dehydrogenase/reductase 1)
- DCBLD2 (discoidin, CUB and LCCL domain containing 2)
- CA12 (carbonic anhydrase 12)
- SACS (sacsin molecular chaperone)
- EXTL2 (exostosin like glycosyltransferase 2)
- AC004893.11
- MARCHF6 (membrane associated ring-CH-type finger 6)
- MARK3 (microtubule affinity regulating kinase 3)
- MMAB (metabolism of cobalamin associated B)
- VPS13B (vacuolar protein sorting 13 homolog B)
- HEG1 (heart development protein with EGF like domains 1)
- RPS19 (ribosomal protein S19)
- RPS11 (ribosomal protein S11)
- ZNF12 (zinc finger protein 12)
- HSPH1 (heat shock protein family H (Hsp110) member 1)
- KDM4B (lysine demethylase 4B)
- ARIH1 (ariadne RBR E3 ubiquitin protein ligase 1)
- ZBTB11 (zinc finger and BTB domain containing 11)
- SLC5A3 (solute carrier family 5 member 3)
- EHMT1 (euchromatic histone lysine methyltransferase 1)
- IRS1 (insulin receptor substrate 1)
- PRICKLE1 (prickle planar cell polarity protein 1)
- DMTF1 (cyclin D binding myb like transcription factor 1)
- ACLY (ATP citrate lyase)
- ORC2 (origin recognition complex subunit 2)
- TMEFF2 (transmembrane protein with EGF like and two follistatin like domains 2)
- RPLP2 (ribosomal protein lateral stalk subunit P2)
- COL8A2 (collagen type VIII alpha 2 chain)
- IL17RA (interleukin 17 receptor A)
- ASAP2 (ArfGAP with SH3 domain, ankyrin repeat and PH domain 2)
- ABCC10 (ATP binding cassette subfamily C member 10)
- RRM2 (ribonucleotide reductase regulatory subunit M2)
- LIPG (lipase G, endothelial type)
- FRMD4B (FERM domain containing 4B)
- TMCC1 (transmembrane and coiled-coil domain family 1)
- PTHLH (parathyroid hormone like hormone)
- TSPYL4 (TSPY like 4)
- SECISBP2 (SECIS binding protein 2)
- FANCL (FA complementation group L)
- RP11-220I1.1
- AP001468.1
- LNPEP (leucyl and cystinyl aminopeptidase)
- YTHDC2 (YTH N6-methyladenosine RNA binding protein C2)
- ITPRID2 (ITPR interacting domain containing 2)
- PPP1R15A (protein phosphatase 1 regulatory subunit 15A)
- TNFAIP3 (TNF alpha induced protein 3)
- TRIM33 (tripartite motif containing 33)
- SRC (SRC proto-oncogene, non-receptor tyrosine kinase)
- RAG1 (recombination activating 1)
